SCML4 (Scm polycomb group protein like 4)
Homo sapiens, ChEA3 tissue library, prostate

Content: genes co-expressed with the factor in samples of this tissue

Co-expressed genes (300):
AGMO, ANXA13, LRRC2, TXK, MYOM3, TRIM63, BTNL8, AMPH, ITK, FGD2, VNN3P, MYO1G, TECRL, IRF4, ASB4, EFCAB5, AC010287.1, CALHM5, LAT2, GIMAP1, RPH3A, RP11-386I23.1, LY86, CACNA1F, MAGEB10,
MYO3B, CCL28, GS1-124K5.2, KLHL6, HSPB7, CHRNB4, AC093826.1, RP11-484L7.2, CLEC4E, CTD-2542C24.2, PDE6A, DOCK2, EPS15P1, DPEP2, CASQ2, ASB18, GTF2IP11, SLC24A4, CCDC69, TNNT2, SERPINB9, CD28, CCDC198, PTPRC, KMO,
EFCAB6, YWHAQP5, TIPE3, RP11-687F6.4, ZNF555, RP1-130L23.1, EBF1, SPATA6L, FBXO48, KBTBD12, ABCA9, SHC4, ZFPM2, KLF8, MRPS17P1, FOXP2, PRDM7, LIN28A, RP5-1000K24.2, IGSF6, ZNF670-ZNF695, CCDC158, PLCD4, SLC26A8, TAGAP,
SHANK1, CFAP97D1, GALNT15, TTC16, CYTIP, ABRAXAS1, RGR, RP11-455G16.1, CD209, QPRT, RCSD1, C10orf67, NDST3, ZNF826P, RPS26P47, TESPA1, OR7D2, TMEM213, CCDC30, ANKRD44, SLC14A2, ARHGAP15, AOAH, TMEM78, SEC14L5,
KCNIP1, C12orf60, TSPAN16, IZUMO2, NPL, TBXAS1, PTBP2, TMC2, KIAA2012, KCNV1, EPS8L3, ELAVL4, SLC1A6, KIR3DX1, SPATA31C1, RHOH, CD3G, ENAM, CACNG8, SPEF2, ADCY2, DGKG, CSF2RA, TTC34, DENND2A,
PTGER3, ZNF200, CATSPER4, IZUMO1, IGFL4, PDE4DIP, HACE1, AMPD1, AC007326.1, DDX60L, CARD8, RPS6P20, SLC11A1, SFXN5, SLC52A1, SLC19A3, TIGIT, LILRB4, RP11-624J6.2, ARHGAP22, SCHIP1, NIBAN3, LRRC74B, CPT1C, NCF1,
RP1-317E23.6, DELEC1, ZNF568, ATCAY, AZIN2, CD180, FGGY, GADL1, OLA1P3, AP3B2, CMYA5, CHP2, ZC3H12D, TRIM73, AC016712.1, ANKS4B, PRF1, SPHKAP, KCNA7, DCHS2, HSD17B2, LY9, LST1, SCRG1, NOS2P3,
ZNF169, CHRM5, SGSM1, PLAC8, CYP4A22, ARHGAP42P4, AK9, CYB5R5, SRSF12, ASPA, AC010886.2, LCP2, MCF2L2, RP11-153M7.3, CLIC2, SPMIP2, LRRC34, ATG10, RP11-286N22.8, XKR4, CYB5R4, PXYLP1, CD84, STRC, CNGB1,
HTN3, FOXL2NB, IL10, IHO1, CASP10, FGL2, LAX1, SZT2, FAM178B, C8orf74, GFRA2, MTND5P12, CDH6, SLC7A14, POU5F1B, CYLC2, CFL1P3, ZBTB8B, OLR1, ABLIM2, ITGA4, RPL7P7, HEYL, OTUD3, AMN1,
C5AR2, TIE1, ADIPOQ, MAN1C1, TM2D1, CTB-159G17.3, IL12RB1, ODF2L, CKMT2, HYI, ATP6AP1L, TEX9, HYAL4, TBCK, RP11-307A17.2, ZNF846, MAGI2, UPB1, BST1, ZNF333, PRDM5, FBXW12, HCLS1, ARL10, ZBP1,
TRMT9B, LMNTD1, BEND2, DRC3, RP11-310N16.1, ANKLE1, TMEM106A, GYG2P1, ZNF101, EPPIN, USHBP1, LAIR1, NOS1, EYS, PCSK2, MEFV, KY, AC138035.3, IL7R, RP11-231P20.2, PPP2R2B, CORIN, UTS2B, TPH2, ST8SIA1,
ADGRE2, AGBL4, AJAP1, C8orf34, HYKK, NXNL2, RABGAP1L, NOX4, ARHGEF10L, C12orf76, ADH4, FNDC5, RP11-270M14.1, DRC8, ZNF225, ANAPC10P1, CEP112, CCDC162P, JAKMIP2, C2orf92, OLA1P2, AC004980.9, ZDHHC15, RP11-496D1.2, CLEC4C
